Human adenovirus 58 penton (gene: L2)
Homo sapiens, Enrichr library Virus-Host PPI P-HIPSTer 2020

Set type: human proteins that interact, or are predicted to interact, with a virus or viral protein
Resource: http://phipster.org/

Genes (14):
BAG3, BRCA1, CTNNB1, ESR1, GRB2, ITGA4, SFN, VHL, YWHAB, YWHAE, YWHAG, YWHAH, YWHAQ, YWHAZ
